# IFN gamma signaling

Organism: Homo sapiens
Source: INOH, ConsensusPathDB

Genes (6):
STAT1 JAK2 IFNG JAK1 IFNGR1 IFNGR2
